# GOCC_CORTICAL_ENDOPLASMIC_RETICULUM

Organism: Mus musculus
Source: MSigDB 2026.2.Mm, GO cellular component

cortical endoplasmic reticulum

Members (7):
Asph, C2cd2l, Emd, Osbpl8, Stim1, Stimate, Tmem201

Exact source: GO:0032541
